Organism: Rattus norvegicus
Source: Rat Genome Database disease ontology annotations
Evidence codes: IEP expression pattern; ISO sequence orthology

Genes annotated directly (2):
- Serpine1 (serpin family E member 1): IEP PMID:26632604
- Eno2 (enolase 2): ISO PMID:16044081

Further genes annotated to more specific terms (1):
Alpl

Disease: Multiple Trauma
Multiple physical insults or injuries occurring simultaneously.
Identifier: DOID:9000367
Synonyms: Multiple Injuries; Multiple Injury; Multiple Traumas; Multiple Wound; Multiple Wounds; Polytrauma
Parent terms: is a Wounds and Injuries
Child terms with annotated genes: Multiple Fractures (1)
